# polymyalgia rheumatica

Organism: Xenopus tropicalis
Source: Alliance of Genome Resources disease annotations
Evidence codes: IEA electronic annotation

A collagen disease that is characterized by pain, stiffness, and tenderness of the proximal muscle groups including the shoulder, pelvic girdle and the neck.

Associated genes (36):
- pecam1 (platelet and endothelial cell adhesion molecule 1): marker via orthology, IEA based on PECAM1 (Hsa)
- crh (corticotropin releasing hormone): implicated via orthology, IEA based on CRH (Hsa)
- mhc1-uba1.2 (major histocompatibility complex, class 1, UB alpha chain, subfamily 1, member 2): implicated via orthology, IEA based on HFE (Hsa)
- LOC100490728 (major histocompatibility complex class I-related gene protein-like): implicated via orthology, IEA based on HFE (Hsa)
- crh.2 (corticotropin releasing hormone gene 2): implicated via orthology, IEA based on CRH (Hsa)
- mhc1-uba16.2 (major histocompatibility complex, class 1, UB alpha chain, subfamily 16 member 2): implicated via orthology, IEA based on HFE (Hsa)
- apcs.2 (amyloid P component, serum, gene 2): marker via orthology, IEA based on CRP (Hsa)
- mhc1-uaa (major histocompatibility complex, class I, UA alpha chain): implicated via orthology, IEA based on HFE (Hsa)
- mhc1-uba13 (major histocompatibility complex, class 1, UB alpha chain, subfamily 13, member 1): implicated via orthology, IEA based on HFE (Hsa)
- mhc1-uba16 (major histocompatibility complex, class 1, UB alpha chain, subfamily 16, member 1): implicated via orthology, IEA based on HFE (Hsa)
- mhc1-uba14 (major histocompatibility complex, class 1, UB alpha chain, subfamily 14): implicated via orthology, IEA based on HFE (Hsa)
- apcs.3 (amyloid P component, serum gene 1): marker via orthology, IEA based on CRP (Hsa)
- mhc1-uba13.4 (major histocompatibility complex, class 1, UB alpha chain, subfamily 13, member 4): implicated via orthology, IEA based on HFE (Hsa)
- mhc1-uba13.2 (major histocompatibility complex, class 1, UB alpha chain, subfamily 13, member 2): implicated via orthology, IEA based on HFE (Hsa)
- mhc1-uba16.3 (major histocompatibility complex, class 1, UB alpha chain, subfamily 16, member 3): implicated via orthology, IEA based on HFE (Hsa)
- mhc1-uba12 (major histocompatibility complex, class 1, UB alpha chain, subfamily 12): implicated via orthology, IEA based on HFE (Hsa)
- mhc1-uba5 (major histocompatibility complex, class 1, UB alpha chain, subfamily 5): implicated via orthology, IEA based on HFE (Hsa)
- mhc1-uba2.2 (major histocompatibility complex, class 1, UB alpha chain, subfamily 2, member 2): implicated via orthology, IEA based on HFE (Hsa)
- mhc1-uba7.4 (major histocompatibility complex, class 1, UB alpha chain, subfamily 7, member 4): implicated via orthology, IEA based on HFE (Hsa)
- mhc1-uca (major histocompatibility complex, class 1, UC alpha chain): implicated via orthology, IEA based on HFE (Hsa)
- mhc1-uba6 (major histocompatibility complex, class 1, UB alpha chain, subfamily 6, member 1): implicated via orthology, IEA based on HFE (Hsa)
- mhc1-uba15 (major histocompatibility complex, class 1, UB alpha chain, subfamily 15): implicated via orthology, IEA based on HFE (Hsa)
- crp.2 (C-reactive protein, pentraxin-related, gene 2): marker via orthology, IEA based on CRP (Hsa)
- crp.1 (C-reactive protein, pentraxin-related, gene 1): marker via orthology, IEA based on CRP (Hsa)
- azgp1 (provisional) (alpha-2-glycoprotein 1, zinc-binding (provisional)): implicated via orthology, IEA based on HFE (Hsa)
- mhc1-uba7.2 (major histocompatibility complex, class 1, UB alpha chain, subfamily 7, member 2): implicated via orthology, IEA based on HFE (Hsa)
- mhc1-uba7.3 (major histocompatibility complex, class 1, UB alpha chain, subfamily 7, member 3): implicated via orthology, IEA based on HFE (Hsa)
- mhc1-uba7.5 (major histocompatibility complex, class 1, UB alpha chain, subfamily 7, member 5): implicated via orthology, IEA based on HFE (Hsa)
- mr1l (major histocompatibility complex, class I-related like): implicated via orthology, IEA based on HFE (Hsa)
- LOC100491214 (matrix metalloproteinase-18): marker via orthology, IEA based on MMP3 (Hsa)
- mhc1-uba7.6 (major histocompatibility complex, class 1, UB alpha chain, subfamily 7, member 6): implicated via orthology, IEA based on HFE (Hsa)
- mhc1-uba4 (major histocompatibility complex, class 1, UB alpha chain, subfamily 4): implicated via orthology, IEA based on HFE (Hsa)
- mhc1-uda (major histocompatibility complex, class 1, UD alpha chain): implicated via orthology, IEA based on HFE (Hsa)
- LOC100489735 (matrix metalloproteinase-18): marker via orthology, IEA based on MMP3 (Hsa)
- mbl2 (mannose binding lectin 2): implicated via orthology, IEA based on MBL2 (Hsa)
- mhc1-uba13.3 (major histocompatibility complex, class 1, UB alpha chain, subfamily 13, member 3): implicated via orthology, IEA based on HFE (Hsa)

Identifier: DOID:853
Synonyms: Forestier Certonciny Syndrome; Peri-Extra-Articular Rheumatism; Rhizomelic Pseudopolyarthritides; Rhizomelic Pseudopolyarthritis
Parent terms: is a rheumatic disease; is a myopathy; is a primary immunodeficiency disease; is a collagen disease
